Disease: dilated cardiomyopathy 1B
Species: Caenorhabditis elegans
Database: Alliance of Genome Resources disease annotations
Description: A dilated cardiomyopathy that has material basis in variation in the chromosome region 9q13.
Identifier: DOID:0110443
Synonyms: CMD1B; CMPD1; familial dilated cardiomyopathy 1; familial hypokinetic dilated cardiomyopathy; FDC1
Parent terms: is a autosomal dominant disease; is a dilated cardiomyopathy
Evidence codes: IEA electronic annotation

Associated genes (5):
- W02B3.4 (uncharacterized protein): implicated via orthology, IEA based on FKTN (Hsa)
- T07D3.4 (Nucleotidyltransferase family protein;W02B3.4-like N-terminal domain-containing protein): implicated via orthology, IEA based on FKTN (Hsa)
- T07A5.1 (uncharacterized protein): implicated via orthology, IEA based on FKTN (Hsa)
- Y22D7AL.11 (W02B3.4-like N-terminal domain-containing protein): implicated via orthology, IEA based on FKTN (Hsa)
- W02B3.7 (uncharacterized protein): implicated via orthology, IEA based on FKTN (Hsa)
